# alpha 1-antitrypsin deficiency

Organism: Homo sapiens
Source: Rat Genome Database disease ontology annotations
Evidence codes: EXP inferred from experiment; IAGP association of genotype and phenotype; IMP mutant phenotype

A plasma protein metabolism disease that has material basis in defective production of the protease inhibitor alpha 1-antitrypsin (A1AT), leading to decreased A1AT activity in the blood and lungs, and deposition of excessive abnormal A1AT protein in liver cells.

Genes annotated directly (1):
- SERPINA1 (serpin family A member 1): EXP from CTD PMID:17559149; IAGP from ClinVar; IAGP from OMIM; 30 more | treatment, IMP PMID:29641323

Identifier: DOID:13372
Synonyms: A1ATD; AAT deficiency; alpha 1-antitrypsin deficiencies; alpha-1-antitrypsin deficiency, autosomal recessive; alpha-1 protease inhibitor deficiency; Alpha-1 Related Emphysema
Parent terms: is a plasma protein metabolism disease; is a liver disease; is a lung disease; is a Subcutaneous Emphysema
